Coffin-Lowry syndrome
Homo sapiens, DisGeNET, all sources

UMLS: C0265252
Class: Disease or Syndrome

Score 0.3 or more (1):
RPS6KA3

Score below 0.1, mostly text-mined (22):
- LRP4 (LDL receptor related protein 4)
- RPS6 (ribosomal protein S6)
- COL2A1 (collagen type II alpha 1 chain)
- CREB1 (cAMP responsive element binding protein 1)
- DLG3 (discs large MAGUK scaffold protein 3)
- DMD (dystrophin)
- EDNRB (endothelin receptor type B)
- AFF2 (ALF transcription elongation factor 2)
- HSF1 (heat shock transcription factor 1)
- MUC5AC (mucin 5AC, oligomeric mucus/gel-forming)
- MUC6 (mucin 6, oligomeric mucus/gel-forming (gene/pseudogene))
- PDHA1 (pyruvate dehydrogenase E1 subunit alpha 1)
- WRN (WRN RecQ like helicase)
- HSD17B6 (hydroxysteroid 17-beta dehydrogenase 6)
- PQBP1 (polyglutamine binding protein 1)
- IL1RAPL1 (interleukin 1 receptor accessory protein like 1)
- MBTPS2 (membrane bound transcription factor peptidase, site 2)
- KRT20 (keratin 20)
- CRLS1 (cardiolipin synthase 1)
- MAPKAP1 (MAPK associated protein 1)
- ARX (aristaless related homeobox)
- LIAT1 (ligand of ATE1)
